Organism: Homo sapiens
Source: Enrichr library Jensen DISEASES
Set type: genes associated with a disease
Resource: http://diseases.jensenlab.org/

Genes (23):
AFP, ALX4, ARHGAP15, ATXN1L, CD96, CDKN1C, DLEU2L, EFCAB7, EPHB3, FRAS1, HOXA2, IGF2, ITGB3BP, KCNQ1OT1, MAP3K15, NODAL, NUGGC, NXPH2, PORCN, QTMAN, SATB2, TRIP11, UROD

Set: Omphalocele
